# MIR395

Organism: Arabidopsis thaliana
Source: miEAA, miRBase Family precursor

microRNAs (6):
ath-MIR395a, ath-MIR395b, ath-MIR395c, ath-MIR395d, ath-MIR395e, ath-MIR395f
